Organism: Gallus gallus
Source: Gene Ontology annotations
Aspect: biological process
Evidence codes: IEA electronic annotation

Genes annotated directly: involved in, IEA (5):
- XRCC5 (X-ray repair cross complementing 5)
- TCF7L2 (transcription factor 7-like 2 (T-cell specific, HMG-box))
- NR4A3 (nuclear receptor subfamily 4 group A member 3)
- CTNNB1 (catenin beta 1)
- PRKDC (protein kinase, DNA-activated, catalytic polypeptide)

Further genes annotated to more specific terms (45):
- A0A8V0XYB6
- ADAMTS1 (ADAM metallopeptidase with thrombospondin type 1 motif 1)
- ADIPOQ (adiponectin, C1Q and collagen domain containing)
- BMP2 (bone morphogenetic protein 2)
- BMP4 (bone morphogenetic protein 4)
- BMPR1A (bone morphogenetic protein receptor type 1A)
- BMPR2 (bone morphogenetic protein receptor type 2)
- CDKN1B (cyclin dependent kinase inhibitor 1B)
- DNMT1 (DNA methyltransferase 1)
- ERN1 (endoplasmic reticulum to nucleus signaling 1)
- FGF9 (fibroblast growth factor 9)
- FOXJ2 (forkhead box J2)
- FOXP1 (forkhead box P1)
- GPER1 (G protein-coupled estrogen receptor 1)
- HBEGF (heparin binding EGF like growth factor)
- HMOX1 (heme oxygenase 1)
- ID2 (inhibitor of DNA binding 2, HLH protein)
- IGF1 (insulin like growth factor 1)
- IGFBP5 (insulin like growth factor binding protein 5)
- IL10 (interleukin 10)
- IL12A (interleukin 12A)
- IL12B (interleukin 12B)
- IL6R (interleukin 6 receptor)
- INFG (interferon gamma)
- JUN (Jun proto-oncogene, AP-1 transcription factor subunit)
- LDLRAP1 (low density lipoprotein receptor adaptor protein 1)
- MEF2C (myocyte enhancer factor 2C)
- MEF2D (myocyte enhancer factor 2D)
- MFN2 (mitofusin 2)
- MMP2 (matrix metallopeptidase 2)
- MMP9 (matrix metallopeptidase 9)
- P2RY6 (pyrimidinergic receptor P2Y6)
- PDCD4 (programmed cell death 4)
- PDGFB (platelet derived growth factor subunit B)
- PDGFRB (platelet derived growth factor receptor beta)
- PIK3R1 (phosphoinositide-3-kinase regulatory subunit 1)
- PTEN (phosphatase and tensin homolog)
- RBPMS2 (RNA binding protein, mRNA processing factor 2)
- RGCC (regulator of cell cycle)
- SERPINF2 (serpin family F member 2)
- SOD2 (superoxide dismutase 2, mitochondrial)
- TGFB3 (transforming growth factor beta 3)
- THBS1 (thrombospondin 1)
- TNFAIP3 (TNF alpha induced protein 3)
- TRIB1 (tribbles pseudokinase 1)

GO term: regulation of smooth muscle cell proliferation
Any process that modulates the frequency, rate or extent of smooth muscle cell proliferation.
Identifier: GO:0048660
Synonyms: regulation of SMC proliferation
Parent terms: is a regulation of cell population proliferation
Regulates: regulates smooth muscle cell proliferation
Child terms with annotated genes: positive regulation of smooth muscle cell proliferation (29); negative regulation of smooth muscle cell proliferation (19); regulation of vascular associated smooth muscle cell proliferation (26)
